MED26 (mediator complex subunit 26) (part 1 of 3)
Homo sapiens, TFLink, small- and large-scale evidence

Targets (9528):
A4GALT, AAAS, AACS, AAGAB, AAMDC, AAMP, AANAT, AAR2, AARD, AARS1, AARS2, AARSD1, AASDH, ABCA2, ABCA3, ABCA5, ABCB10, ABCB7, ABCB9, ABCC10, ABCC11, ABCC3, ABCC4, ABCC5, ABCD1,
ABCD2, ABCD3, ABCD4, ABCE1, ABCF1, ABCF2, ABCG8, ABHD1, ABHD10, ABHD11, ABHD12, ABHD13, ABHD14A-ACY1, ABHD14B, ABHD15, ABHD17A, ABHD17B, ABHD18, ABHD3, ABHD4, ABHD5, ABHD6, ABI1, ABI2, ABI3,
ABITRAM, ABL1, ABL2, ABLIM3, ABRAXAS2, ABT1, ABTB1, ACAA1, ACAA2, ACAD10, ACAD11, ACAD8, ACAD9, ACADL, ACADM, ACADSB, ACAP2, ACAP3, ACAT1, ACBD3, ACBD4, ACBD5, ACBD6, ACE, ACER2,
ACER3, ACIN1, ACKR2, ACLY, ACO1, ACO2, ACOT11, ACOT13, ACOT4, ACOT8, ACOT9, ACOX1, ACOX3, ACP2, ACP6, ACSF2, ACSL3, ACTA2, ACTB, ACTBL2, ACTL10, ACTL6A, ACTMAP, ACTN1, ACTN2,
ACTN3, ACTN4, ACTR10, ACTR1A, ACTR1B, ACTR2, ACTR3, ACTR3B, ACTR5, ACTR8, ACVR1, ACVR1C, ACVR2A, ACVR2B, ACY1, ACYP1, ACYP2, ADAM12, ADAM15, ADAM17, ADAM19, ADAM22, ADAM23, ADAM9, ADAMTS16,
ADAMTS19, ADAMTS3, ADAMTS6, ADAMTSL3, ADAMTSL4, ADAMTSL5, ADAP2, ADAR, ADAT1, ADAT2, ADAT3, ADCK1, ADCK5, ADCY3, ADCY6, ADCY7, ADCY9, ADD1, ADGRA3, ADGRB1, ADGRB2, ADGRB3, ADGRE3, ADGRF2P, ADGRG6,
ADGRL3, ADGRV1, ADH5, ADHFE1, ADI1, ADIPOR1, ADISSP, ADK, ADM, ADM2, ADNP, ADNP2, ADO, ADORA2A, ADORA2B, ADPRH, ADPRM, ADPRS, ADRA2A, ADSL, ADSS1, ADSS2, AEBP2, AEN, AFAP1L1,
AFF1, AFF4, AFG1L, AFG2A, AFG2B, AFG3L2, AFMID, AFTPH, AGA, AGAP1, AGAP3, AGBL3, AGFG1, AGFG2, AGK, AGL, AGO1, AGO2, AGO3, AGO4, AGPAT1, AGPAT2, AGPAT3, AGPAT4, AGPAT5,
AGPS, AGRN, AGTPBP1, AGTRAP, AHCTF1, AHCY, AHCYL1, AHCYL2, AHI1, AHNAK, AHNAK2, AHSA1, AHSA2P, AIDA, AIFM2, AIG1, AIMP1, AIMP2, AIP, AIRIM, AJM1, AJUBA, AK1, AK2, AK7,
AK8, AK9, AKAP1, AKAP10, AKAP11, AKAP13, AKAP3, AKAP5, AKAP7, AKAP8, AKAP9, AKIP1, AKIRIN1, AKIRIN2, AKR1A1, AKR1D1, AKR7A2, AKT1S1, AKT2, ALAS1, ALCAM, ALDH16A1, ALDH18A1, ALDH1B1, ALDH1L1,
ALDH2, ALDH3A2, ALDH3B1, ALDH4A1, ALDH5A1, ALDH6A1, ALDH7A1, ALG1, ALG10, ALG10B, ALG11, ALG12, ALG13, ALG14, ALG2, ALG3, ALG5, ALG6, ALG8, ALG9, ALKBH1, ALKBH3, ALKBH4, ALKBH5, ALKBH6,
ALKBH8, ALMS1, ALPK1, ALS2, ALS2CL, ALYREF, AMACR, AMBRA1, AMD1, AMDHD1, AMER1, AMFR, AMIGO1, AMIGO2, AMIGO3, AMN1, AMOTL2, AMPD3, AMZ2, ANAPC10, ANAPC11, ANAPC13, ANAPC15, ANAPC16, ANAPC2,
ANAPC4, ANAPC5, ANAPC7, ANG, ANGEL1, ANGEL2, ANGPTL6, ANKFN1, ANKFY1, ANKH, ANKHD1, ANKHD1-EIF4EBP3, ANKIB1, ANKLE2, ANKMY2, ANKRA2, ANKRD1, ANKRD10, ANKRD11, ANKRD12, ANKRD13A, ANKRD13B, ANKRD13C, ANKRD13C-DT, ANKRD13D,
ANKRD16, ANKRD17, ANKRD18A, ANKRD23, ANKRD24, ANKRD26, ANKRD27, ANKRD28, ANKRD29, ANKRD31, ANKRD33B, ANKRD34A, ANKRD37, ANKRD39, ANKRD40, ANKRD42, ANKRD46, ANKRD49, ANKRD50, ANKRD52, ANKRD54, ANKRD7, ANKS1A, ANKS3, ANKZF1,
ANLN, ANO10, ANO4, ANO5, ANO6, ANO8, ANP32A, ANP32B, ANP32E, ANTKMT, ANTXR1, ANTXRL, ANXA11, ANXA4, ANXA5, ANXA6, ANXA7, AOC3, AOPEP, AP1AR, AP1B1, AP1G1, AP1M1, AP1S1, AP1S2,
AP2A1, AP2B1, AP2M1, AP2S1, AP3B1, AP3B2, AP3D1, AP3M1, AP3M2, AP3S1, AP3S2, AP4B1, AP4E1, AP4M1, AP5B1, AP5M1, AP5S1, AP5Z1, APAF1, APBA1, APBA3, APBB1, APBB2, APBB3, APC,
APCDD1L, APEH, APEX1, APEX2, API5, APIP, APLF, APLP2, APMAP, APOBEC3B, APOBEC3D, APOLD1, APP, APPBP2, APPL1, APPL2, APRT, APTX, AQP11, AQP3, AQP5, AQR, AR, ARAF, ARAP1,
ARAP2, ARAP3, ARB2A, ARC, ARCN1, AREG, AREL1, ARF1, ARF3, ARF4, ARF5, ARF6, ARFGAP1, ARFGAP2, ARFGEF1, ARFGEF2, ARFGEF3, ARFIP1, ARFIP2, ARFRP1, ARG2, ARGLU1, ARHGAP1, ARHGAP10, ARHGAP11A,
ARHGAP11B, ARHGAP12, ARHGAP19, ARHGAP21, ARHGAP22, ARHGAP24, ARHGAP26, ARHGAP28, ARHGAP31, ARHGAP32, ARHGAP4, ARHGAP42, ARHGAP5, ARHGDIA, ARHGEF1, ARHGEF10, ARHGEF11, ARHGEF12, ARHGEF17, ARHGEF18, ARHGEF2, ARHGEF28, ARHGEF3, ARHGEF37, ARHGEF40,
ARID1A, ARID1B, ARID2, ARID3A, ARID3B, ARID4A, ARID4B, ARID5A, ARIH1, ARIH2, ARIH2OS, ARK2N, ARL1, ARL14EP, ARL15, ARL16, ARL2, ARL2-SNX15, ARL3, ARL4A, ARL4C, ARL4D, ARL5A, ARL5B, ARL6,
ARL6IP1, ARL6IP4, ARL6IP5, ARL6IP6, ARL8A, ARL8B, ARMC1, ARMC10, ARMC2, ARMC3, ARMC6, ARMC7, ARMC8, ARMC9, ARMCX4, ARMCX5, ARMH1, ARMH3, ARMH4, ARNT, ARNT2, ARPC1A, ARPC1B, ARPC2, ARPC3,
ARPC4, ARPC4-TTLL3, ARPC5, ARPC5L, ARPIN, ARPIN-AP3S2, ARRB1, ARRB2, ARRDC1, ARRDC2, ARRDC3, ARSA, ARSJ, ARSK, ARV1, ARVCF, ASAH1, ASAP1, ASAP2, ASB1, ASB13, ASB6, ASB7, ASB8, ASCC1,
ASCC2, ASCC3, ASDURF, ASF1A, ASF1B, ASH1L, ASH2L, ASIC1, ASL, ASNS, ASNSD1, ASPH, ASPHD1, ASPHD2, ASPM, ASPRV1, ASPSCR1, ASS1, ASTE1, ASXL1, ASXL2, ATAD2, ATAD2B, ATAD3A, ATAD3B,
ATAD5, ATAT1, ATE1, ATF1, ATF2, ATF3, ATF4, ATF6, ATF7, ATF7-NPFF, ATF7IP, ATG10, ATG12, ATG13, ATG14, ATG16L1, ATG16L2, ATG2A, ATG3, ATG4B, ATG4C, ATG4D, ATG5, ATG7, ATG9A,
ATIC, ATL1, ATL2, ATL3, ATM, ATOH1, ATOSB, ATOX1, ATP10D, ATP11A, ATP11B, ATP13A1, ATP13A2, ATP13A3, ATP13A4, ATP1B3, ATP2A2, ATP2A3, ATP2B1, ATP2B4, ATP5F1A, ATP5F1B, ATP5F1C, ATP5F1D, ATP5F1E,
ATP5IF1, ATP5MC1, ATP5MC2, ATP5ME, ATP5MF, ATP5MF-PTCD1, ATP5MG, ATP5MJ, ATP5MK, ATP5PD, ATP5PF, ATP5PO, ATP6AP1, ATP6AP1L, ATP6V0A2, ATP6V0C, ATP6V0E1, ATP6V1A, ATP6V1B2, ATP6V1C1, ATP6V1D, ATP6V1E1, ATP6V1E2, ATP6V1F, ATP6V1G1,
ATP6V1H, ATP7A, ATP7B, ATP8A1, ATP8B1, ATP8B2, ATP8B3, ATP9B, ATPAF2, ATPSCKMT, ATR, ATRAID, ATRIP, ATRN, ATRNL1, ATRX, ATXN1, ATXN10, ATXN1L, ATXN2, ATXN2L, ATXN3, ATXN7, ATXN7L1, ATXN7L2,
ATXN7L3, ATXN7L3B, AUH, AUNIP, AUP1, AURKA, AURKB, AURKC, AUTS2, AVEN, AVL9, AVPI1, AVPR1A, AXDND1, AXIN1, AXIN2, AXL, AZI2, AZIN1, AZIN2, B3GALNT1, B3GALNT2, B3GALT6, B3GAT3, B3GLCT,
B3GNT2, B3GNT3, B3GNT4, B4GALNT1, B4GALT1, B4GALT3, B4GALT5, B4GALT7, B9D1, B9D2, BABAM1, BAD, BAG1, BAG2, BAG3, BAG4, BAG5, BAHCC1, BAIAP2, BAIAP2L1, BAIAP3, BAMBI, BANF1, BAP1, BAP18,
BARD1, BARHL1, BATF3, BAX, BAZ1B, BBIP1, BBLN, BBOF1, BBS1, BBS10, BBS12, BBS2, BBS4, BBS7, BBS9, BCAM, BCAP29, BCAP31, BCAR3, BCAS2, BCAS3, BCAT1, BCAT2, BCCIP, BCDIN3D,
BCKDHA, BCKDHB, BCKDK, BCL11A, BCL2L1, BCL2L12, BCL2L13, BCL2L2, BCL3, BCL6, BCL7B, BCL7C, BCL9, BCL9L, BCLAF1, BCORL1, BDNF, BDP1, BECN1, BEND3, BEND6, BEND7, BET1, BET1L, BEX1,
BEX3, BEX4, BFSP1, BGLAP, BHLHA9, BHLHE40, BHLHE41, BICC1, BICD1, BICD2, BICDL1, BICRA, BICRAL, BIN1, BIN3, BIRC2, BIRC3, BIRC5, BIRC6, BIVM, BIVM-ERCC5, BKGD, BLCAP, BLM, BLMH,
BLOC1S1, BLOC1S2, BLOC1S3, BLOC1S4, BLOC1S5, BLOC1S5-TXNDC5, BLOC1S6, BLTP1, BLTP2, BLTP3A, BLTP3B, BLVRA, BLVRB, BLZF1, BMAL2, BMI1, BMP2K, BMPER, BMPR1A, BMPR1B, BMPR2, BMS1, BNIP1, BNIP3, BNIP3L,
BOC, BOD1, BOD1L1, BOLA1, BOLA3, BOP1, BORA, BORCS5, BORCS7, BORCS7-ASMT, BORCS8, BPGM, BPHL, BPNT2, BPTF, BRAF, BRAP, BRAT1, BRCA1, BRCA2, BRCC3, BRD1, BRD10, BRD2, BRD3,
BRD3OS, BRD4, BRD8, BRD9, BRF2, BRI3, BRI3BP, BRINP3, BRIP1, BRIX1, BRK1, BRMS1, BRMS1L, BROX, BRPF1, BRPF3, BRSK1, BRWD1, BRWD3, BSN, BTAF1, BTBD1, BTBD10, BTBD19, BTBD3,
BTBD9, BTD, BTF3, BTF3L4, BTG1, BTG2, BTG4, BTK, BTRC, BUB1, BUB1B, BUB3, BUD13, BUD23, BUD31, BYSL, BZW2, C10orf143, C10orf53, C11orf24, C11orf65, C11orf68, C11orf71, C11orf86, C11orf91,
C11orf98, C12orf43, C12orf57, C12orf60, C14orf119, C14orf132, C14orf93, C15orf40, C15orf61, C16orf46, C16orf95, C17orf100, C17orf113, C17orf75, C18orf21, C18orf32, C18orf54, C19orf12, C19orf25, C19orf33, C19orf38, C19orf44, C19orf47, C19orf48P, C19orf73,
C19orf81, C1D, C1GALT1C1L, C1orf122, C1orf159, C1orf174, C1orf21, C1orf232, C1orf50, C1orf52, C1orf53, C1orf56, C1orf74, C1orf94, C1QL1, C1QL4, C1QTNF2, C1QTNF6, C1RL, C20orf96, C21orf58, C21orf91, C22orf15, C22orf23, C22orf39,
C22orf46P, C2CD2, C2CD2L, C2CD3, C2CD5, C2orf15, C2orf42, C2orf68, C2orf69, C2orf76, C2orf78, C2orf81, C2orf92, C3orf38, C3orf52, C3orf70, C4orf33, C4orf36, C4orf46, C5orf15, C5orf22, C5orf24, C5orf34, C5orf63, C6orf120,
C6orf136, C6orf141, C6orf52, C6orf62, C7orf25, C8A, C8G, C8orf33, C8orf44, C8orf48, C8orf58, C8orf76, C8orf82, C8orf88, C9, C9orf40, C9orf43, C9orf50, C9orf72, C9orf85, CA13, CA2, CA6, CA8, CAAP1,
CAB39, CAB39L, CABCOCO1, CABLES2, CABYR, CACHD1, CACNA1G, CACNA1H, CACNA1S, CACNA2D1, CACNA2D2, CACNB1, CACNB2, CACNG8, CACTIN, CACUL1, CACYBP, CAD, CADM1, CADM3, CADPS2, CAGE1, CALB2, CALCOCO1, CALCOCO2,
CALCR, CALM1, CALM2, CALM3, CALR, CALR3, CALU, CAMK1, CAMK1D, CAMK2D, CAMK2N1, CAMK2N2, CAMKMT, CAMLG, CAMSAP1, CAMSAP2, CAMTA1, CAMTA2, CAND1, CANT1, CANX, CAP1, CAPG, CAPN10, CAPN14,
CAPN15, CAPN2, CAPN5, CAPN7, CAPNS1, CAPRIN1, CAPRIN2, CAPS2, CAPZA1, CAPZA2, CAPZB, CARD10, CARD11, CARD8, CARF, CARHSP1, CARINH, CARM1, CARMIL1, CARMIL2, CARMIL3, CARNMT1, CARS1, CARS2, CASC3,
CASD1, CASK, CASKIN2, CASP2, CASP3, CASP6, CASP7, CASP8, CASP9, CASTOR1, CASTOR3P, CASZ1, CAT, CATSPERD, CATSPERT, CAV1, CAV2, CAVIN1, CBARP, CBFB, CBL, CBLL1, CBR1, CBR4, CBX1,
CBX2, CBX3, CBX4, CBX5, CBX6, CBX7, CBY1, CC2D1A, CC2D1B, CC2D2B, CCAR1, CCAR2, CCDC102A, CCDC102B, CCDC106, CCDC107, CCDC110, CCDC117, CCDC12, CCDC120, CCDC121, CCDC122, CCDC124, CCDC126, CCDC127,
CCDC13, CCDC134, CCDC137, CCDC138, CCDC14, CCDC142, CCDC144NL, CCDC148, CCDC15, CCDC150, CCDC152, CCDC157, CCDC163, CCDC167, CCDC169, CCDC170, CCDC171, CCDC174, CCDC175, CCDC177, CCDC18, CCDC184, CCDC186, CCDC191, CCDC22,
CCDC24, CCDC25, CCDC28A, CCDC28A-AS1, CCDC3, CCDC30, CCDC32, CCDC38, CCDC40, CCDC43, CCDC47, CCDC50, CCDC51, CCDC57, CCDC59, CCDC6, CCDC61, CCDC66, CCDC7, CCDC71, CCDC71L, CCDC74B, CCDC77, CCDC78, CCDC8,
CCDC82, CCDC83, CCDC85B, CCDC86, CCDC87, CCDC88A, CCDC9, CCDC90B, CCDC92, CCDC93, CCDC97, CCDC9B, CCHCR1, CCL20, CCL26, CCL27, CCM2, CCM2L, CCN1, CCN2, CCN3, CCN5, CCNA2, CCNB1, CCNB1IP1,
CCNB2, CCNC, CCND1, CCND2, CCND3, CCNE1, CCNE2, CCNF, CCNG1, CCNG2, CCNH, CCNI, CCNJ, CCNL1, CCNL2, CCNT1, CCNT2, CCNY, CCNYL1, CCPG1, CCRL2, CCS, CCSAP, CCSER2, CCT2,
CCT3, CCT4, CCT5, CCT6A, CCT6B, CCT7, CCT8, CCZ1, CCZ1B, CD109, CD151, CD164, CD22, CD274, CD2AP, CD2BP2, CD300H, CD300LD, CD320, CD40, CD44, CD46, CD55, CD58, CD59,
CD68, CD72, CD99, CDADC1, CDAN1, CDC123, CDC14A, CDC14B, CDC16, CDC20, CDC20B, CDC23, CDC25A, CDC25C, CDC26, CDC27, CDC34, CDC37, CDC37L1, CDC40, CDC42, CDC42BPA, CDC42BPB, CDC42BPG, CDC42EP1,
CDC42EP2, CDC42EP4, CDC42SE1, CDC45, CDC50A, CDC5L, CDC6, CDC7, CDC73, CDCA2, CDCA3, CDCA4, CDCA5, CDCA7, CDCA7L, CDCA8, CDH2, CDH24, CDH6, CDHR1, CDHR3, CDIN1, CDIP1, CDK1, CDK12,
CDK13, CDK17, CDK18, CDK19, CDK2, CDK2AP1, CDK2AP2, CDK3, CDK4, CDK5, CDK5R1, CDK5R2, CDK5RAP1, CDK5RAP2, CDK6, CDK8, CDK9, CDKAL1, CDKL3, CDKN2AIP, CDKN2C, CDKN2D, CDKN3, CDNF, CDPF1,
CDR2L, CDS1, CDS2, CDV3, CDYL2, CEACAM5, CEACAM7, CEBPA, CEBPB, CEBPG, CEBPZ, CEBPZOS, CELF1, CELF4, CELSR2, CELSR3, CEMIP2, CEMP1, CENATAC, CENPA, CENPBD1P, CENPC, CENPE, CENPF, CENPH,
CENPI, CENPK, CENPL, CENPM, CENPO, CENPP, CENPQ, CENPS, CENPS-CORT, CENPT, CENPU, CENPVL3, CENPW, CENPX, CEP104, CEP112, CEP120, CEP126, CEP128, CEP131, CEP135, CEP152, CEP19, CEP192, CEP20,
CEP250, CEP290, CEP295, CEP350, CEP43, CEP44, CEP55, CEP57, CEP57L1, CEP63, CEP68, CEP70, CEP76, CEP78, CEP83, CEP85, CEP89, CEP95, CEP97, CEPT1, CERS2, CERS4, CERT1, CES2, CES5A,
CETN2, CETN3, CFAP20, CFAP20DC, CFAP210, CFAP221, CFAP298, CFAP298-TCP10L, CFAP300, CFAP36, CFAP410, CFAP418, CFAP43, CFAP46, CFAP52, CFAP57, CFAP58, CFAP61, CFAP65, CFAP68, CFAP69, CFAP70, CFAP91, CFAP96, CFAP97,
CFAP97D1, CFDP1, CFL1, CFL2, CFLAR, CGAS, CGGBP1, CGNL1, CGRRF1, CH25H, CHAC1, CHAC2, CHAF1A, CHAF1B, CHAMP1, CHCHD1, CHCHD2, CHCHD3, CHCHD4, CHCHD5, CHCHD6, CHCHD7, CHCT1, CHD1, CHD1L,
CHD2, CHD4, CHD7, CHD8, CHD9, CHEK1, CHEK2, CHERP, CHFR, CHGB, CHIC1, CHIC2, CHKA, CHKB, CHKB-CPT1B, CHLSN, CHM, CHML, CHMP1A, CHMP1B, CHMP2B, CHMP3, CHMP4A, CHMP4B, CHMP4C,
CHMP5, CHMP6, CHORDC1, CHP1, CHPF, CHPF2, CHRAC1, CHRNA1, CHRNA5, CHRNA9, CHRNB2, CHST1, CHST10, CHST12, CHST14, CHST2, CHST3, CHST4, CHST8, CHSY1, CHSY3, CHTF8, CHTOP, CHUK, CHURC1,
CHURC1-FNTB, CIAO1, CIAO2A, CIAO2B, CIAO3, CIAPIN1, CIB1, CIB2, CIC, CILK1, CIMAP3, CIMIP2B, CIMIP5, CINP, CIP2A, CIPC, CIRBP, CIRSR, CISD1, CISD2, CISH, CIT, CITED2, CIZ1, CKAP2,
CKAP2L, CKAP5, CKLF, CKLF-CMTM1, CKS1B, CKS2, CLASP1, CLASP2, CLASRP, CLBA1, CLCC1, CLCF1, CLCN2, CLCN3, CLCN6, CLCN7, CLDN1, CLDN12, CLDN16, CLDN6, CLDN8, CLDND1, CLEC16A, CLEC4D, CLHC1,
CLIC1, CLIC4, CLINT1, CLIP1, CLIP2, CLK1, CLMB, CLMP, CLN3, CLNS1A, CLOCK, CLP1, CLPB, CLPP, CLPTM1, CLPX, CLSPN, CLTA, CLTB, CLTC, CLTCL1, CLU, CLUH, CLUL1, CLYBL,
CMAS, CMC1, CMC4, CMIP, CMPK1, CMSS1, CMTM7, CMTM8, CMTR1, CMTR2, CNBD2, CNBP, CNDP2, CNGA1, CNGA4, CNIH1, CNIH4, CNKSR3, CNN2, CNN3, CNNM2, CNNM3, CNNM4, CNOT1, CNOT10,
CNOT11, CNOT12, CNOT2, CNOT4, CNOT6, CNOT6L, CNOT7, CNOT8, CNOT9, CNP, CNPPD1, CNPY2, CNPY3, CNPY4, CNRIP1, CNST, CNTD1, CNTFR, CNTLN, CNTN4, CNTN5, CNTNAP5, CNTRL, CNTROB, COA1,
COA3, COA4, COA5, COA6, COA7, COA8, COASY, COG1, COG2, COG3, COG4, COG5, COG6, COG7, COG8, COIL, COL11A1, COL12A1, COL13A1, COL4A1, COL4A3, COL4A4, COL5A1, COL6A2, COL8A1,
COLGALT1, COMMD1, COMMD10, COMMD2, COMMD3, COMMD3-BMI1, COMMD4, COMMD6, COMMD8, COMMD9, COMT, COP1, COPA, COPB1, COPB2, COPE, COPG1, COPG2, COPS2, COPS3, COPS4, COPS5, COPS6, COPS7A, COPS7B,
COPS8, COPS9, COPZ1, COQ10A, COQ2, COQ3, COQ4, COQ5, COQ6, COQ7, COQ9, CORO1B, CORO1C, CORO2A, CORO2B, CORO7, COTL1, COX10, COX11, COX15, COX16, COX17, COX18, COX19, COX20,
COX4I1, COX5A, COX5B, COX6A1, COX6B1, COX7B, COX7C, COX8A, COXFA4, COXFA4L3, CPAP, CPD, CPEB2, CPEB3, CPEB4, CPLANE1, CPLANE2, CPNE1, CPNE2, CPNE3, CPOX, CPPED1, CPQ, CPS1, CPSF1,
CPSF2, CPSF3, CPSF4, CPSF6, CPSF7, CPT2, CPTP, CRABP2, CRACD, CRACDL, CRADD, CRAMP1, CRAT, CRBN, CRCP, CREB1, CREB3, CREB3L2, CREB3L4, CREBBP, CREBL2, CREBRF, CREBZF, CREG1, CRELD1,
CRELD2, CREM, CRIM1, CRIPAK, CRISPLD1, CRISPLD2, CRKL, CRLF3, CRLS1, CROT, CRPPA, CRTAC1, CRTAP, CRTC1, CRTC2, CRTC3, CRY1, CRYBB2, CRYBG3, CRYL1, CRYZ, CS, CSAD, CSDC2, CSDE1,
CSE1L, CSF2, CSF2RB, CSGALNACT2, CSK, CSKMT, CSMD2, CSNK1A1, CSNK1D, CSNK1E, CSNK1G1, CSNK1G2, CSNK1G3, CSNK2A1, CSNK2A2, CSPG4, CSPP1, CSRNP1, CSRNP2, CSRP2, CSTB, CSTF1, CSTF2, CSTF2T, CSTPP1,
CTBP2, CTBS, CTC1, CTCF, CTDNEP1, CTDSP1, CTDSP2, CTDSPL, CTDSPL2, CTF1, CTH, CTIF, CTNNA1, CTNNAL1, CTNNB1, CTNNBL1, CTNND2, CTNS, CTPS1, CTR9, CTSA, CTSC, CTSZ, CTTN, CTTNBP2NL,
CTU1, CTU2, CTXN2, CUEDC1, CUEDC2, CUL2, CUL3, CUL4A, CUL7, CUL9, CUX1, CWC15, CWC22, CWC27, CWF19L1, CWF19L2, CX3CL1, CXCL3, CXCL5, CXorf38, CXorf58, CXXC4, CYB561, CYB561A3, CYB561D1,
CYB561D2, CYB5A, CYB5B, CYB5D1, CYB5D2, CYB5R1, CYB5R3, CYB5R4, CYB5R5, CYBC1, CYBRD1, CYC1, CYCS, CYFIP1, CYFIP2, CYP20A1, CYP24A1, CYP27C1, CYP2E1, CYP2J2, CYP2R1, CYP46A1, CYP4F11, CYP4F3, CYP4V2,
CYP7B1, CYREN, CYRIB, CYSRT1, CYTH3, CYTL1, CYYR1, CZIB, D2HGDH, DAAM1, DAAM2, DAB1, DAB2IP, DACH2, DACT2, DACT3, DAD1, DAG1, DAGLA, DAGLB, DALRD3, DAND5, DAO, DAP, DARS1,
DARS2, DAW1, DAZAP1, DBF4, DBF4B, DBI, DBNDD2, DBNL, DBP, DBR1, DBT, DBX2, DCAF1, DCAF10, DCAF11, DCAF13, DCAF15, DCAF16, DCAF17, DCAF4, DCAF5, DCAF6, DCAF7, DCAF8, DCAKD,
DCBLD2, DCC, DCK, DCLK3, DCLRE1A, DCLRE1B, DCLRE1C, DCP1A, DCP1B, DCP2, DCPH1, DCPS, DCTN1, DCTN3, DCTN4, DCTN5, DCTN6, DCUN1D2, DCUN1D3, DCUN1D4, DCUN1D5, DCXR, DDA1, DDAH1, DDB1,
DDB2, DDHD1, DDI2, DDIAS, DDIT3, DDIT4, DDOST, DDRGK1, DDX1, DDX10, DDX11, DDX18, DDX19A, DDX19B, DDX20, DDX21, DDX23, DDX25, DDX27, DDX28, DDX31, DDX39A, DDX39B, DDX3X, DDX41,
DDX42, DDX43, DDX46, DDX47, DDX49, DDX50, DDX51, DDX52, DDX54, DDX55, DDX59, DDX6, DDX60, DEAF1, DECR1, DECR2, DEDD, DEDD2, DEFB115, DEFB121, DEGS1, DEK, DELE1, DEMA1, DENND10,
DENND1A, DENND1B, DENND2B, DENND2C, DENND3, DENND4A, DENND4B, DENND4C, DENND5A, DENND5B, DENND6A, DENND6B, DENR, DEPDC1, DEPDC1B, DEPDC4, DEPDC5, DEPDC7, DEPP1, DEPTOR, DERA, DERL1, DERL2, DERPC, DESI1,
DESI2, DET1, DEXI, DFFA, DFFB, DGAT1, DGCR2, DGCR6L, DGCR8, DGKA, DGKE, DGKK, DGKQ, DGUOK, DHCR24, DHCR7, DHDDS, DHDH, DHFR, DHFR2, DHODH, DHPS, DHRS1, DHRS11, DHRS12,
DHRS13, DHRS2, DHRS3, DHTKD1, DHX15, DHX29, DHX30, DHX33, DHX34, DHX35, DHX36, DHX37, DHX38, DHX40, DHX57, DHX8, DHX9, DIAPH1, DIAPH3, DIDO1, DIMT1, DIO1, DIP2A, DIP2B, DIPK1A,
DIPK1B, DIPK2A, DIS3, DIS3L, DIS3L2, DISC1, DISP2, DISP3, DIXDC1, DKC1, DKKL1, DLAT, DLC1, DLD, DLEU1, DLG1, DLG2, DLG4, DLGAP1, DLGAP5, DLL1, DLL4, DLST, DLX4, DMAC2,
DMAC2L, DMAP1, DMC1, DMGDH, DMTF1, DMTN, DMWD, DMXL2, DNA2, DNAAF1, DNAAF10, DNAAF11, DNAAF19, DNAAF5, DNAAF6, DNAAF8, DNAAF9, DNAH2, DNAH6, DNAH7, DNAI1, DNAI3, DNAI4, DNAI7, DNAJA1,
DNAJA2, DNAJA3, DNAJB1, DNAJB11, DNAJB12, DNAJB14, DNAJB2, DNAJB4, DNAJB5, DNAJB9, DNAJC1, DNAJC10, DNAJC11, DNAJC13, DNAJC16, DNAJC17, DNAJC19, DNAJC2, DNAJC24, DNAJC25, DNAJC25-GNG10, DNAJC27, DNAJC3, DNAJC30, DNAJC4,
DNAJC5B, DNAJC7, DNAJC8, DNAL1, DNAL4, DNASE1, DNASE2, DNLZ, DNM1, DNM1L, DNM2, DNM3, DNMBP, DNMT3B, DNPH1, DNTTIP1, DNTTIP2, DOC2A, DOCK1, DOCK10, DOCK4, DOCK5, DOCK7, DOCK9, DOHH,
DOK1, DOLK, DOLPP1, DONSON, DOP1A, DOP1B, DORIP1, DOT1L, DPCD, DPF2, DPH1, DPH2, DPH3, DPH5, DPH6, DPH7, DPM1, DPM3, DPP3, DPP8, DPY19L1, DPY19L3, DPY19L4, DPY30, DPYSL2,
DPYSL3, DR1, DRAM1, DRAM2, DRAP1, DRC10, DRC11, DRC8, DRC9, DRD1, DRG1, DRG2, DROSHA, DSCC1, DSE, DSEL, DSN1, DST, DSTN, DSTYK, DTD1, DTD2, DTL, DTNA, DTNB,
DTNBP1, DTWD1, DTWD2, DTX3, DTX3L, DTYMK, DUS1L, DUS2, DUS3L, DUS4L, DUSP1, DUSP10, DUSP11, DUSP12, DUSP13B, DUSP14, DUSP15, DUSP16, DUSP18, DUSP19, DUSP2, DUSP3, DUSP5, DUT, DVL2,
DVL3, DYNC1H1, DYNC1I1, DYNC1I2, DYNC1LI1, DYNC1LI2, DYNC2H1, DYNC2I2, DYNC2LI1, DYNLL1, DYNLL2, DYNLRB1, DYNLRB2, DYNLT1, DYNLT2, DYNLT2B, DYNLT4, DYRK1B, DYRK3, DZANK1, DZIP1L, DZIP3, E2F1, E2F2, E2F3,
E2F4, E2F5, E2F6, E2F7, E2F8, E4F1, EAF1, EAF2, EAPP, EARS2, EBAG9, EBF2, EBI3, EBNA1BP2, EBP, EBPL, ECE1, ECE2, ECH1, ECHDC1, ECHDC2, ECHS1, ECI1, ECI2, ECSIT,
ECT2, EDA2R, EDC3, EDC4, EDEM2, EDEM3, EDF1, EDN1, EDN2, EDRF1, EEA1, EED, EEF1A1, EEF1A2, EEF1AKMT2, EEF1AKMT4, EEF1AKMT4-ECE2, EEF1B2, EEF1E1, EEF1E1-BLOC1S5, EEF1G, EEF2, EEF2K, EEFSEC, EEIG1,
EEIG2, EEPD1, EFCAB11, EFCAB14, EFCAB6, EFCAB7, EFHB, EFHC1, EFHD2, EFL1, EFNA4, EFNA5, EFNB1, EFNB3, EFR3A, EFR3B, EFTUD2, EGF, EGLN2, EGLN3, EGR1, EGR3, EHBP1, EHBP1L1, EHD1,
EHD2, EHD3, EHD4, EHHADH, EHMT1, EID1, EID2B, EIF1, EIF1AD, EIF1B, EIF2A, EIF2AK1, EIF2AK2, EIF2AK3, EIF2AK4, EIF2B1, EIF2B2, EIF2B3, EIF2B4, EIF2B5, EIF2D, EIF2S1, EIF2S2, EIF2S3, EIF3A,
EIF3B, EIF3D, EIF3E, EIF3F, EIF3G, EIF3H, EIF3I, EIF3J, EIF3K, EIF3L, EIF3M, EIF4A1, EIF4A2, EIF4A3, EIF4B, EIF4E2, EIF4EBP1, EIF4EBP2, EIF4ENIF1, EIF4G1, EIF4G2, EIF4G3, EIF4H, EIF5A, EIF5A2,
EIF5B, EIF6, EIPR1, ELAC1, ELAC2, ELAPOR2, ELAVL1, ELAVL4, ELF1, ELF2, ELF4, ELFN2, ELK1, ELK4, ELL, ELL2, ELMOD2, ELMOD3, ELOA, ELOB, ELOC, ELOF1, ELOVL1, ELOVL4, ELOVL5,
ELOVL7, ELP1, ELP2, ELP4, ELP5, ELP6, EMB, EMC1, EMC10, EMC2, EMC4, EMC6, EMC7, EMC8, EMC9, EMD, EME1, EME2, EMG1, EMID1, EML1, EML3, EML4, EML6, EMP1,
EMP2, EMP3, EMSY, EMX2, ENAH, ENC1, ENDOD1, ENDOG, ENDOV, ENGASE, ENKUR, ENO1, ENO3, ENO4, ENOPH1, ENOX2, ENPP1, ENPP3, ENPP4, ENPP5, ENSA, ENTPD3, ENTPD4, ENTPD5, ENTPD6,
ENTPD7, ENTR1, ENY2, EOGT, EP300, EP400, EP400P1, EPB41L2, EPB41L3, EPB41L4A, EPB41L5, EPC1, EPC2, EPCAM, EPG5, EPHA2, EPHA5, EPHA6, EPHB2, EPHB3, EPHB4, EPHX1, EPM2AIP1, EPN1, EPRS1,
EPS15, EPS15L1, EPS8, EPX, ERAL1, ERAP1, ERBB2, ERBB3, ERBIN, ERC1, ERC2, ERCC1, ERCC2, ERCC3, ERCC4, ERCC6L, ERCC6L2, ERCC8, EREG, ERF, ERFE, ERFL, ERG, ERG28, ERGIC1,
ERGIC2, ERGIC3, ERH, ERI1, ERI2, ERI3, ERICH6, ERLEC1, ERLIN2, ERMAP, ERMARD, ERMP1, ERN1, ERO1A, ERO1B, ERP29, ERP44, ERRFI1, ERV3-1, ERVK3-1, ESCO1, ESD, ESF1, ESPL1, ESR2,
ESRP2, ESRRA, ESS2, ESYT1, ETAA1, ETF1, ETFA, ETFB, ETFDH, ETFRF1, ETHE1, ETNK1, ETNK2, ETV2, ETV3, ETV6, EVL, EWSR1, EXD1, EXD2, EXD3, EXO1, EXO5, EXOC1, EXOC2,
EXOC3, EXOC3L1, EXOC4, EXOC5, EXOC6B, EXOC7, EXOC8, EXOG, EXOSC1, EXOSC10, EXOSC2, EXOSC3, EXOSC4, EXOSC5, EXOSC6, EXOSC8, EXOSC9, EXT1, EXTL2, EYA2, EYA3, EZH1, EZH2, EZHIP, EZR,
F2, F3, F8, FAABTP, FAAP100, FAAP20, FAAP24, FABP5, FADS2, FAF1, FAF2, FAHD1, FAHD2A, FAIM, FAM110A, FAM110B, FAM111A, FAM111B, FAM114A1, FAM114A2, FAM117A, FAM117B, FAM120A, FAM120AOS, FAM120B,
FAM120C, FAM131A, FAM133B, FAM135A, FAM135B, FAM13A, FAM13B, FAM13C, FAM149B1, FAM151B, FAM161A, FAM161B, FAM162A, FAM168A, FAM168B, FAM171A1, FAM171B, FAM174A, FAM174C, FAM181B, FAM187A, FAM193A, FAM204A, FAM20A, FAM20B,
FAM216A, FAM217B, FAM218A, FAM219A, FAM219B, FAM220A, FAM221B, FAM222A, FAM222B, FAM227A, FAM227B, FAM228B, FAM234A, FAM234B, FAM241A, FAM241B, FAM24B, FAM32A, FAM3A, FAM3C, FAM43A, FAM43B, FAM47E, FAM53B, FAM53C,
FAM76A, FAM76B, FAM78B, FAM81A, FAM86C1P, FAM89B, FAM91A1, FANCA, FANCC, FANCD2, FANCE, FANCG, FANCI, FANCL, FANCM, FAR1, FAR2, FARP2, FARS2, FARSA, FARSB, FAS, FASN, FASTK, FASTKD1,
FASTKD2, FASTKD3, FASTKD4, FASTKD5, FAT4, FAU, FBF1, FBH1, FBL, FBLN1, FBLN5, FBLN7, FBN1, FBRS, FBXL12, FBXL13, FBXL14, FBXL17, FBXL18, FBXL19, FBXL20, FBXL3, FBXL4, FBXL5, FBXL7,
FBXL8, FBXL9P, FBXO10, FBXO11, FBXO15, FBXO17, FBXO2, FBXO21, FBXO22, FBXO24, FBXO28, FBXO3, FBXO30, FBXO31, FBXO32, FBXO33, FBXO34, FBXO36, FBXO38, FBXO4, FBXO41, FBXO42, FBXO44, FBXO45, FBXO46,
FBXO48, FBXO5, FBXO6, FBXO7, FBXW11, FBXW2, FBXW5, FBXW7, FBXW8, FBXW9, FCF1, FCHO2, FCHSD2, FDPS, FDX1, FDX2, FDXR, FECH, FEM1A, FEM1B, FEM1C, FEN1, FERRY3, FGD4, FGD6,
FGF1, FGF2, FGF20, FGF5, FGFR1, FGFR1OP2, FGFR3, FGGY, FH, FHIP1B, FHIP2A, FHIP2B, FHL3, FHOD1, FIBCD1, FIBP, FIG4, FIGN, FIMP1, FIP1L1, FIRRM, FIS1, FITM2, FJX1, FKBP10,
FKBP14, FKBP15, FKBP1A, FKBP1B, FKBP2, FKBP3, FKBP4, FKBP7, FKBP9, FKRP, FKTN, FLAD1, FLCN, FLII, FLNA, FLNB, FLNC, FLOT2, FLRT2, FLRT3, FLT3LG, FLT4, FLVCR1, FLVCR2, FLYWCH1,
FLYWCH2, FMC1, FMO5, FMR1, FN3KRP, FNBP1, FNBP1L, FNBP4, FNDC3A, FNDC3B, FNDC4, FNDC8, FNIP1, FNIP2, FNTB, FOLH1, FOLR3, FOS, FOSB, FOSL1, FOSL2, FOXA1, FOXA3, FOXC1, FOXD1,
FOXH1, FOXJ2, FOXJ3, FOXK1, FOXK2, FOXM1, FOXN2, FOXN3, FOXO1, FOXO3, FOXO4, FOXP1, FOXP4, FOXRED1, FOXRED2, FPGS, FPGT, FRA10AC1, FRAS1, FRAT1, FRAT2, FRMD3, FRMD5, FRMD8, FRS2,
FRS3, FRY, FRYL, FSAF1, FSCN1, FSD1, FSD1L, FSIP1, FSIP2, FST, FSTL1, FSTL3, FTH1, FTL, FTSJ1, FUBP1, FUBP3, FUCA1, FUCA2, FUNDC1, FUNDC2, FUOM, FUS, FUT4, FUT9,
FUZ, FXR2, FXYD5, FYCO1, FYRD1, FYTTD1, FZD1, FZD2, FZD3, FZD4, FZD5, FZD7, FZD8, FZR1, G2E3, G3BP1, G3BP2, G6PC3, G6PD, GAA, GAB1, GABARAP, GABARAPL2, GABPA, GABPB1,
GABPB2, GABRB3, GADD45A, GADD45B, GADD45GIP1, GADL1, GAK, GALE, GALK2, GALNS, GALNT1, GALNT10, GALNT11, GALNT12, GALNT16, GALNT17, GALNT18, GALNT2, GALNT4, GALNT7, GALNT9, GALR2, GALT, GAMT, GAN,
GANC, GAP43, GAPDH, GAPVD1, GAR1, GAREM1, GAREM2, GARIN5A, GARS1, GAS1, GAS2, GAS2L1, GAS2L3, GAS6, GAS7, GATA5, GATAD1, GATAD2A, GATAD2B, GATB, GATC, GATD1, GATM, GBA1, GBA2,
GBF1, GCA, GCAT, GCDH, GCFC2, GCH1, GCKR, GCLM, GCN1, GDAP1, GDAP2, GDE1, GDF15, GDF5, GDF7, GDF9, GDI1, GDI2, GDPD1, GDPD5, GDPGP1, GEM, GEMIN2, GEMIN5, GEMIN6,
GEMIN7, GEMIN8, GEN1, GET3, GET4, GFER, GFI1B, GFM1, GFM2, GFOD2, GFPT1, GGA1, GGA3, GGCT, GGCX, GGH, GGN, GGPS1, GGT7, GHITM, GID4, GID8, GIGYF1, GIGYF2, GIN1,
GINS1, GINS3, GINS4, GIPC1, GIPC2, GIPR, GK5, GLA, GLB1, GLB1L, GLCCI1, GLCE, GLE1, GLG1, GLI1, GLI2, GLI3, GLI4, GLIPR1L1, GLIPR1L2, GLIPR2, GLMN, GLO1, GLRB, GLRX,
GLRX3, GLRX5, GLS, GLT1D1, GLT8D1, GLT8D2, GLUD1, GLYATL1, GLYATL2, GLYR1, GMCL1, GMDS, GMEB1, GMEB2, GMFB, GMNN, GMPPA, GMPPB, GMPR2, GNA11, GNA12, GNA13, GNAI2, GNAI3, GNAO1,
GNAT2, GNAZ, GNB1, GNB1L, GNB2, GNB4, GNG11, GNG12, GNG13, GNG4, GNG5, GNG7, GNGT2, GNL1, GNL2, GNL3, GNL3L, GNPAT, GNPDA1, GNPDA2, GNPNAT1, GNPTAB, GNPTG, GOLGA1, GOLGA2,
GOLGA3, GOLGA4, GOLGA5, GOLGA7, GOLGA7B, GOLGA8B, GOLGB1, GOLIM4, GOLM2, GOLPH3, GOLPH3L, GOLT1B, GON4L, GOPC, GORAB, GOSR1, GOSR2, GOT1, GOT2, GPAA1, GPALPP1, GPAT3, GPAT4, GPATCH1, GPATCH11,
GPATCH2, GPATCH2L, GPATCH3, GPATCH4, GPATCH8, GPBP1, GPBP1L1, GPC1, GPC2, GPC6, GPCPD1, GPD2, GPHN, GPKOW, GPLD1, GPN1, GPN2, GPN3, GPR107, GPR135, GPR137, GPR137C, GPR142, GPR146, GPR148,
GPR151, GPR155, GPR156, GPR157, GPR158, GPR173, GPR176, GPR180, GPR19, GPR27, GPR3, GPR37L1, GPR39, GPR63, GPR87, GPRC5A, GPRIN1, GPRIN2, GPS2, GPSM1, GPT2, GPX1, GPX4, GPX7, GRAMD1A
